# Exc L2-3 Rorb Ccdc68 (id:197)

Organism: Homo sapiens
Source: Enrichr library HuBMAP ASCT plus B augmented w RNAseq Coexpression
Set type: marker genes of a cell type
Resource: https://hubmapconsortium.github.io/ccf-asct-reporter/

Genes (98):
- ADCY6 (adenylate cyclase 6)
- ADGRL2 (adhesion G protein-coupled receptor L2)
- AMOTL2 (angiomotin like 2)
- ANTXR1 (ANTXR cell adhesion molecule 1)
- ARHGAP29 (Rho GTPase activating protein 29)
- ARHGAP42 (Rho GTPase activating protein 42)
- ARHGEF12 (Rho guanine nucleotide exchange factor 12)
- ARHGEF28 (Rho guanine nucleotide exchange factor 28)
- ARSJ (arylsulfatase family member J)
- ASAP2 (ArfGAP with SH3 domain, ankyrin repeat and PH domain 2)
- ASPH (aspartate beta-hydroxylase)
- CDC42BPA (CDC42 binding protein kinase alpha)
- COBLL1 (cordon-bleu WH2 repeat protein like 1)
- COL12A1 (collagen type XII alpha 1 chain)
- CTNND1 (catenin delta 1)
- CTTNBP2NL (CTTNBP2 N-terminal like)
- DAB2IP (DAB2 interacting protein)
- DDAH1 (dimethylarginine dimethylaminohydrolase 1)
- DOCK1 (dedicator of cytokinesis 1)
- DSP (desmoplakin)
- DST (dystonin)
- EFEMP1 (EGF-like fibulin extracellular matrix protein 1)
- EGFR (epidermal growth factor receptor)
- EMP2 (epithelial membrane protein 2)
- ENAH (ENAH actin regulator)
- EPB41L4B (erythrocyte membrane protein band 4.1 like 4B)
- EPHA2 (EPH receptor A2)
- FAM114A1 (family with sequence similarity 114 member A1)
- FARP1 (FERM, ARH/RhoGEF and pleckstrin domain protein 1)
- FAT1 (FAT atypical cadherin 1)
- FKBP9 (FKBP prolyl isomerase 9)
- FSTL1 (follistatin like 1)
- FZD6 (frizzled class receptor 6)
- GAREM1 (GRB2 associated regulator of MAPK1 subtype 1)
- GNAI1 (G protein subunit alpha i1)
- GNG12 (G protein subunit gamma 12)
- ITGA2 (integrin subunit alpha 2)
- KCTD3 (potassium channel tetramerization domain containing 3)
- KDELR3 (KDEL endoplasmic reticulum protein retention receptor 3)
- KIAA1217 (KIAA1217)
- KITLG (KIT ligand)
- LAMA3 (laminin subunit alpha 3)
- LAMB1 (laminin subunit beta 1)
- LAMC1 (laminin subunit gamma 1)
- LGR4 (leucine rich repeat containing G protein-coupled receptor 4)
- LIFR (LIF receptor subunit alpha)
- LRIG3 (leucine rich repeats and immunoglobulin like domains 3)
- LURAP1L (leucine rich adaptor protein 1 like)
- MAGI1 (membrane associated guanylate kinase, WW and PDZ domain containing 1)
- MECOM (MDS1 and EVI1 complex locus)
- MET (MET proto-oncogene, receptor tyrosine kinase)
- MID1 (midline 1)
- MPDZ (multiple PDZ domain crumbs cell polarity complex component)
- MYO1B (myosin IB)
- MYO5B (myosin VB)
- NCKAP1 (NCK associated protein 1)
- NFIB (nuclear factor I B)
- NR2F2 (nuclear receptor subfamily 2 group F member 2)
- NTN4 (netrin 4)
- OSMR (oncostatin M receptor)
- PALLD (palladin, cytoskeletal associated protein)
- PARD3B (par-3 family cell polarity regulator beta)
- PARVA (parvin alpha)
- PAWR (pro-apoptotic WT1 regulator)
- PLOD2 (procollagen-lysine,2-oxoglutarate 5-dioxygenase 2)
- PLS3 (plastin 3)
- PLSCR4 (phospholipid scramblase 4)
- PPIC (peptidylprolyl isomerase C)
- PRSS12 (serine protease 12)
- PTPN14 (protein tyrosine phosphatase non-receptor type 14)
- PTPN21 (protein tyrosine phosphatase non-receptor type 21)
- PTPRF (protein tyrosine phosphatase receptor type F)
- PTPRG (protein tyrosine phosphatase receptor type G)
- PTPRK (protein tyrosine phosphatase receptor type K)
- RAI14 (retinoic acid induced 14)
- RAPH1 (Ras association (RalGDS/AF-6) and pleckstrin homology domains 1)
- RASAL2 (RAS protein activator like 2)
- RBFOX2 (RNA binding fox-1 homolog 2)
- RND3 (Rho family GTPase 3)
- SCARA3 (scavenger receptor class A member 3)
- SERTAD4 (SERTA domain containing 4)
- SH2D4A (SH2 domain containing 4A)
- SH3BP4 (SH3 domain binding protein 4)
- SH3D19 (SH3 domain containing 19)
- SH3RF1 (SH3 domain containing ring finger 1)
- SHROOM3 (shroom family member 3)
- SLC44A3 (solute carrier family 44 member 3)
- SNAI2 (snail family transcriptional repressor 2)
- SNX7 (sorting nexin 7)
- TACC2 (transforming acidic coiled-coil containing protein 2)
- TANC1 (tetratricopeptide repeat, ankyrin repeat and coiled-coil containing 1)
- TEAD1 (TEA domain transcription factor 1)
- THSD4 (thrombospondin type 1 domain containing 4)
- TJP1 (tight junction protein 1)
- TSPAN6 (tetraspanin 6)
- UACA (uveal autoantigen with coiled-coil domains and ankyrin repeats)
- WASL (WASP like actin nucleation promoting factor)
- YAP1 (Yes1 associated transcriptional regulator)
